# Effector CD8+ Memory T (Tem) Cell Peripheral Blood Human

Organism: Homo sapiens
Source: Enrichr library CellMarker 2024
Set type: marker genes of a cell type
Resource: http://bio-bigdata.hrbmu.edu.cn/CellMarker/

Genes (77):
RAP2B, GLUL, KCNAB2, LGALS1, FCRL6, FCGR3A, CX3CR1, SAMD3, KLRF1, AGTPBP1, GAB3, MYO1F, USP28, PRSS23, MBL2, TAGLN2, FLNA, GK5, SH3BP5, LILRB1, POFUT4, GZMB, CASP8, RAP1GAP2, FCGR3B,
RGS19, ITGAM, CAPN2, FGR, EFHD2, FGFBP2, GNLY, GZMH, LPCAT1, TM4SF19, LITAF, RAP1B, PRKCB, BIN2, ADRB2, ZNF600, TTC38, MYO1G, ADGRG1, STK10, SPON2, SYNE1, RASSF1, OSBPL5, PXN,
S1PR5, CEP78, MTSS1, EMP3, KLRD1, AHNAK, ZEB2, PIK3R5, ARHGAP25, TTC16, SRPK2, PLEK, PLEKHG3, WDR37, DSTN, LLGL2, TPST2, SLCO4C1, VEZF1, TGFBR3, RNF166, CD300A, PATL2, SLC2A1, ARL4C,
VCL, TBX21
